AP1S3 (Homo sapiens): relations recorded in curated interaction databases

AP1S3 interacts with AAGAB (IntAct/BioGRID) [PMID 25416956, 26186194, 28514442, 32296183, 33961781]; AFTPH (BioGRID) [PMID 33961781]; AP1AR (BioGRID) [PMID 33961781]; AP1B1 (IntAct/BioGRID) [PMID 23415225, 33961781]; AP1G1 (BioGRID) [PMID 33961781]; AP1G2 (BioGRID) [PMID 33961781]; AP1M1 (BioGRID) [PMID 33961781]; AP1M2 (IntAct/BioGRID) [PMID 26186194, 28514442, 33961781]; AP2B1 (BioGRID) [PMID 33961781]; AP2M1 (IntAct/BioGRID) [PMID 26186194, 28514442, 33961781]; ARF1 (IntAct) [PMID 23415225]; ATG9A (BioGRID) [PMID 34369648]; COMT (BioGRID) [PMID 33961781]; FTL (BioGRID) [PMID 33961781]; HEATR5B (BioGRID) [PMID 33961781]; KIF13A (BioGRID) [PMID 33961781]; NEDD8-MDP1 (BioGRID) [PMID 33961781]; PRKAG1 (IntAct/BioGRID) [PMID 21988832]; SYNRG (BioGRID) [PMID 33961781]; VAMP4 (IntAct) [PMID 23415225].
AP1S3 is in a complex with AP1AR (CORUM) [PMID 15775984]; AP1B1 (IntAct/CORUM) [PMID 9733768, 10611976, 14681455, 15775984, 23247405, 24791904 and 1 more]; AP1G1 (IntAct/CORUM) [PMID 9733768, 10611976, 14681455, 15775984, 23247405, 24791904 and 1 more]; AP1G2 (CORUM) [PMID 9733768, 15775984]; AP1M1 (IntAct/CORUM) [PMID 9733768, 10611976, 14681455, 15775984, 23247405, 24791904 and 1 more]; AP1M2 (CORUM) [PMID 9733768, 15775984]; AP1S1 (CORUM) [PMID 9733768, 15775984]; AP1S2 (CORUM) [PMID 9733768, 15775984].